Arbacia lixula: curated Gene Ontology annotations
Source: UniProt-GOA
Evidence codes: ISS sequence or structural similarity

mitochondrial inner membrane (cellular component, GO:0005743)
- COIII (Cytochrome c oxidase subunit 3): located in, ISS

cytochrome-c oxidase activity (molecular function, GO:0004129)
- COIII: enables, ISS
